Organism: Homo sapiens
Source: DSigDB
Evidence: kinase inhibitor profiling, GSK panel

Targets (5):
- ABL1 (ABL proto-oncogene 1, non-receptor tyrosine kinase): 9.8% of control activity at 1uM; 14.98% of control activity at 1uM; 14.2% of control activity at 1uM; 13.59% of control activity at 1uM
- FLT4 (fms related receptor tyrosine kinase 4): 13.25% of control activity at 1uM
- KIT (KIT proto-oncogene, receptor tyrosine kinase): 2.98% of control activity at 1uM
- SRC (SRC proto-oncogene, non-receptor tyrosine kinase): 10.72% of control activity at 1uM
- YES1 (YES proto-oncogene 1, Src family tyrosine kinase): 3.71% of control activity at 1uM

Compound: GW621970X
